Gene list: Seborrheic dermatitis
Species: Homo sapiens
Database: Enrichr library DisGeNET
Set type: genes associated with a disease
Resource: https://www.disgenet.org

Genes (22):
COMT SLCO2A1 TBX1 GP1BB HIRA TMC6 TNF ARVCF BTD HPGD JMJD1C ANP32B NFE2L2 RBM8A GABPA TNFSF13 UFD1 RREB1 SEC24C TMC8 ZNF750 MCCC2
